Set: McDowall syndrome
Species: Homo sapiens
Database: Enrichr library Rare Diseases AutoRIF ARCHS4 Predictions
Set type: genes associated with a disease
Resource: https://amp.pharm.mssm.edu/geneshot/

Genes (200):
ABCA7 ABHD17A ABTB1 ACAP1 ADAM8 ADCY7 ADGRE5 AKNA ALOX5 ANKRD13D AOAH AP5B1 APBB1IP APOBR ARAP1 ARHGAP27 ARHGAP30 ARHGAP4 ARHGAP45 ARHGAP9 ARHGEF1 ARHGEF18 ARHGEF2 ARPC1B ARRB2
ATG16L2 ATP2A3 C11orf21 CCDC88B CCND3 CD300LB CD37 CD4 CDC42SE1 CFP CHST11 CLCN7 CORO1A CORO7 COTL1 CSF2RB CSK CTDSP1 CTSS CYBA CYTH1 CYTH4 DEF6 DENND1C DENND4B
DGKZ DOCK2 DOK2 DOK3 DPEP2 EFHD2 EHBP1L1 ELF4 EML3 EVI2B FAM53B FCGR3A FGD3 FGR FMNL1 GMIP GNAI2 GPSM3 GRK2 GRK6 GSDMD HCK HCLS1 HK3 HLA-A
HLA-B HLA-C HLA-E ICAM3 IKZF1 IL10RA IL17RA ITGAL ITGAM ITGAX ITPKB JAK3 KCNAB2 KLF13 KLF2 LAPTM5 LCP1 LENG8 LFNG LGALS9 LILRA1 LILRB2 LILRB3 LIMD2 LRCH4
LRRC25 LSP1 MAN2B1 MAP3K11 MAP3K3 MGAT1 MLLT6 MOB3A MPEG1 MYO1F MYO1G MYO9B NADK NBEAL2 NCF1 NCF1B NCF1C NCF2 NCF4 NCKAP1L NFAM1 NLRC5 NLRP1 NRROS OGFR
OSCAR PACS1 PARP10 PARVG PIK3CD PIK3R5 PILRA PLCB2 PLEKHO2 PPM1M PPP1R18 PPP1R9B PPP6R1 PRKCD PSTPIP1 PTK2B PTPN6 R3HDM4 RAC2 RAPGEF1 RASA3 RASAL3 RASSF2 RASSF5 RELT
RGS14 RHOG RIN3 RNF166 RPS6KA1 S1PR4 SAP25 SASH3 SBNO2 SELPLG SEPTIN9 SH3BP1 SHKBP1 SIGLEC9 SIPA1 SIRPA SLC12A9 SMAP2 SNX20 SPI1 STAT5B STAT6 STK40 STXBP2 SUN2
TAGAP TBC1D10C TBXAS1 TCIRG1 TGFB1 THEMIS2 TLN1 TMC6 TMC8 TNFRSF14 TNFRSF1B TRAPPC14 TRPV2 TSC22D4 TYK2 UNC13D USF2 VASP VSIR WAS WDR81 WIPF1 YPEL3 ZAP70 ZYX
